Regulation of activated PAK-2p34 by proteasome mediated degradation
Homo sapiens, miEAA, miRPathDB Reactome mature

microRNAs (8):
- hsa-miR-186-5p
- hsa-miR-653-5p
- hsa-miR-651-3p
- hsa-miR-92a-3p
- hsa-miR-615-3p
- hsa-miR-488-3p
- hsa-miR-331-3p
- hsa-miR-324-5p
